Relations of Homo sapiens STEAP4 in curated interaction databases, through Pathway Commons

STEAP4 interacts with AGPAT1 (BioGRID) [PMID 33961781]; AKT2 (BioGRID) [PMID 21988832]; CHMP4C (BioGRID) [PMID 31586073]; GOT1 (BioGRID) [PMID 33961781]; H1-1 (IntAct/BioGRID) [PMID 30021884]; NPC1 (BioGRID) [PMID 33144569]; SSUH2 (BioGRID) [PMID 33961781]; TERT (BioGRID) [PMID 23741361].